NAD-dependent protein depalmitoylase activity
Homo sapiens, Gene Ontology annotations

Catalysis of the reaction: N6-octadecanoyl-L-lysyl-[protein] + NAD+ + H2O = octadecanoyl-ADP-D-ribose + L-lysyl-[protein] + nicotinamide.

Identifier: GO:0140774
Parent terms: is a acyltransferase activity, transferring groups other than amino-acyl groups
Aspect: molecular function
Evidence codes: EXP inferred from experiment; IDA direct assay; IEA electronic annotation; IMP mutant phenotype

Genes annotated directly (2):
- SIRT2 (sirtuin 2): enables, EXP PMID:29239724; IDA (has input KRAS; part of lipoprotein localization to membrane) PMID:32103017; IEA
- SIRT6 (sirtuin 6): enables, IDA PMID:23552949; IDA PMID:24052263; IDA PMID:27322069; IDA (part of regulation of protein localization to plasma membrane; has input RRAS2; directly regulates GTPase activity) PMID:28406396; 2 more
